GO term: negative regulation of glycoprotein biosynthetic process
Species: Canis lupus familiaris
Database: Gene Ontology annotations
Description: Any process that decreases the rate, frequency, or extent of the chemical reactions and pathways resulting in the formation of a glycoprotein, a protein that contains covalently bound glycose (i.e. monosaccharide) residues; the glycose occurs most commonly as oligosaccharide or fairly small polysaccharide but occasionally as monosaccharide.
Identifier: GO:0010561
Parent terms: is a negative regulation of macromolecule biosynthetic process; is a regulation of glycoprotein biosynthetic process; is a negative regulation of glycoprotein metabolic process
Regulates: negatively regulates glycoprotein biosynthetic process
Child terms with annotated genes: negative regulation of amyloid precursor protein biosynthetic process (4)
Aspect: biological process
Evidence codes: IEA electronic annotation

Genes annotated directly (1):
- ACOT8 (acyl-CoA thioesterase 8): involved in, IEA

Further genes annotated to more specific terms (4):
ITM2B, ITM2C, BACE2, ADAM10
